Organism: Homo sapiens
Source: Harmonizome dataset DisGeNET Gene-Phenotype Associations
Set type: phenotype
Association: gene-phenotype associations curated from genetic association studies
Measurement: genetic association by data aggregation from genome-wide association and other genetic association studies

Genes (44):
BCL11B, SGCB, VAMP1, TAFAZZIN, MYH2, CERT1, LRP12, KMT2B, MYH7, GFM2, GMPPB, TANGO2, RYR1, SEPSECS, HOXB1, GATAD2B, CNTNAP1, MIPEP, SLC6A9, LAMA2, DPM2, CCDC174, NEB, UBA1, STAC3,
MYL1, PURA, TPM2, QRICH1, TPM3, SLC52A3, CPT2, KLHL41, SLC6A8, EBF3, PTCH1, HNRNPK, KCNH1, SPTBN4, ACTA1, MSTO1, PIEZO2, GLE1, SELENON

Set: Myopathic Facies
A facial appearance characteristic of myopathic conditions. The face appears expressionless with sunken cheeks, bilateral ptosis, and inability to elevate the corners of the mouth, due to muscle weakness. (Human Phenotype Ontology, HP_0002058)
Link: https://www.disgenet.org/browser/0/1/0/C0332615
